Set: hsa-miR-325
Species: Homo sapiens
Database: Harmonizome dataset TargetScan Predicted Nonconserved microRNA Targets
Description: microRNA 325. microRNAs (miRNAs) are short (20-24 nt) non-coding RNAs that are involved in post-transcriptional regulation of gene expression in multicellular organisms by affecting both the stability and translation of mRNAs. miRNAs are transcribed by RNA polymerase II as part of capped and polyadenylated primary transcripts (pri-miRNAs) that can be either protein-coding or non-coding. The primary transcript is cleaved by the Drosha ribonuclease III enzyme to produce an approximately 70-nt stem-loop precursor miRNA (pre-miRNA), which is further cleaved by the cytoplasmic Dicer ribonuclease to generate the mature miRNA and antisense miRNA star (miRNA*) products. The mature miRNA is incorporated into a RNA-induced silencing complex (RISC), which recognizes target mRNAs through imperfect base pairing with the miRNA and most commonly results in translational inhibition or destabilization of the target mRNA. The RefSeq represents the predicted microRNA stem-loop. [provided by RefSeq, Sep 2009] (NCBI Entrez Gene Database, 442899)
Link: http://www.targetscan.org/cgi-bin/targetscan/vert_70/targetscan.cgi?mirg=hsa-miR-325
Set type: microRNA
Association: target gene-microRNA associations predicted using nonconserved miRNA seed sequences
Measurement: association by computational motif search

Genes (190):
PTPN22, KCNV1, ISOC1, RNF103, RAB39A, ZNF676, ZNF100, FNDC7, PAPPA2, NR2C1, YME1L1, B3GNT2, TFRC, KTI12, ADGRL4, CYP7B1, KCTD16, NOD1, CHRFAM7A, SPTLC3, RECQL, FARP1, DNTT, MARCHF5, UFSP2,
C21orf91, ASH2L, TAPBPL, DNASE2, TUBB6, DCAKD, SLC1A2, KNSTRN, GAL3ST4, KIFAP3, NCF2, DCN, THUMPD3, TYW1, TYW1B, LMNTD1, TXLNGY, CCDC121, TMEM38B, HNMT, DNAJB9, MMP13, CORO2B, PTGER4, RGCC,
ZFYVE26, ALDOB, OLFML2A, TSPAN14, HSD3B1, NRG4, CFAP44, AGBL3, CASP12, RBPMS, RAB18, TRIM14, STAU2, CBLL1, TARBP2, SUPT7L, RCC1, LNX1, STX2, ZFYVE21, VN1R1, WDHD1, NCAPG, DUSP18, GKN1,
IL36B, SCARA5, COQ10A, FMO2, CWF19L2, LGR4, CASP9, KCNQ5, EIF1, FAM151B, ABCA1, MAGOHB, ITPKB, CNDP2, ZNF248, TSNAX, ZNF485, FYTTD1, TCTN3, NR3C1, TRIM33, ZNF441, HMGN3, ROCK1, RASAL2,
CYRIA, LIX1, UTP23, TRAF6, KLHL12, CYSLTR2, DENND1B, PLEKHS1, BACE1, CDKL2, PMPCB, TMEM25, PEX2, MME, TMEM167A, THRB, BLZF1, ZNF620, BMPER, CHRNA7, WNK1, TP63, CECR2, C9, EDN1,
KMT5B, CYBRD1, ZNF212, ATG4C, ZNF420, PRKCI, SH2D1B, MATN1, RAB29, INTS14, TSLIG3A, LUM, ST8SIA1, RAB10, TSPYL1, DNER, ACBD5, PCYT1B, ST13, EML4, SLC25A13, SLF2, VBP1, KRTAP13-2, TPD52,
NXPE4, CTSO, ARL4C, SOX21, LATS1, TAFA1, C14orf119, ZNF10, RBBP4, ATXN3L, LNPK, USP44, PCK1, MAN2A2, PURA, UBIAD1, LAX1, CLEC12B, RNF112, SULT4A1, UHRF2, LYRM7, TRAT1, MBD2, GLRA2,
RHBG, STOM, RIPK1, UBE2V2, BTBD19, FREM1, PLB1, RIT1, TFPI, ARL5B, GPR85, KDM4E, TNIK, ATP11C, ZFP3
